# negative regulation of triglyceride catabolic process (GO:0010897)

Organism: Drosophila melanogaster
Source: FlyEnrichr library GO Biological Process GeneRIF Predicted zscore
Set type: genes predicted for the term from their co-expression with genes already linked to it

Genes (94):
- ACC (Acetyl-CoA carboxylase)
- Acer (Angiotensin-converting enzyme-related)
- Acsl (Acyl-CoA synthetase long-chain)
- Alas (Aminolevulinate synthase)
- Aldh (Aldehyde dehydrogenase)
- Amph (Amphiphysin)
- anchor (anchor)
- ATP7 (ATP7)
- bb8 (big bubble 8)
- betaTub97EF (beta-Tubulin at 97EF)
- bgm (bubblegum)
- CG14740 (uncharacterized protein)
- CG6178 (uncharacterized protein)
- CLIP-190 (Cytoplasmic linker protein 190)
- Clk (Clock)
- cmb (combover)
- cry (cryptochrome)
- CrzR (Corazonin receptor)
- Cul3 (Cullin 3)
- D2hgdh (D-2-hydroxyglutaric acid dehydrogenase)
- speck (speck)
- Desat1 (Desaturase 1)
- Dif (Dorsal-related immunity factor)
- Duba (Deubiquitinating enzyme A)
- eas (easily shocked)
- Eno (Enolase)
- Est-6 (Esterase 6)
- Esyt2 (Extended synaptotagmin-like protein 2)
- fbl (fumble)
- Fhos (Formin homology 2 domain containing)
- Fmo-2 (Flavin-containing monooxygenase 2)
- foxo (forkhead box, sub-group O)
- Gba1b (Glucocerebrosidase 1b)
- Gk1 (Glycerol kinase 1)
- Gpdh1 (Glycerol-3-phosphate dehydrogenase 1)
- gzl (godzilla E3 ubiquitin protein ligase)
- HDAC6 (Histone deacetylase 6)
- Idh (Isocitrate dehydrogenase)
- if (inflated)
- Indy (I'm not dead yet)
- Iris (iris)
- jar (jaguar)
- Kank (kank)
- Lectin-galC1 (Galactose-specific C-type lectin)
- Lpin (Lipin)
- LpR1 (Lipophorin receptor 1)
- mAcon1 (Mitochondrial aconitase 1)
- Marf (Mitochondrial assembly regulatory factor)
- Men (Malic enzyme)
- mib2 (mind bomb 2)
- Mical (Molecule interacting with CasL)
- mil (milkah)
- mino (minotaur)
- Mlp84B (Muscle LIM protein at 84B)
- mlt (mulet)
- modSP (modular serine protease)
- Mpc1 (Mitochondrial pyruvate carrier)
- Mst77F (Male-specific transcript 77F)
- Mtpbeta (Mitochondrial trifunctional protein beta subunit)
- mxt (mextli)
- nec (necrotic)
- Nha2 (Na[+]/H[+] hydrogen antiporter 2)
- Npl4 (Nuclear protein localization 4)
- Oda (Ornithine decarboxylase antizyme)
- Pcyt2 (Phosphocholine cytidylyltransferase 2)
- PGRP-LC (Peptidoglycan recognition protein LC)
- Pink1 (PTEN-induced putative kinase 1)
- PKD (Protein Kinase D)
- Plp (Pericentrin-like protein)
- pug (pugilist)
- Rhau (RHAU helicase)
- Rim2 (Replication in mitochondria 2)
- Root (Rootletin)
- sals (sarcomere length short)
- Sap-r (Saposin-related)
- SdhB (Succinate dehydrogenase, subunit B (iron-sulfur))
- sls (sallimus)
- SPE (Spatzle-Processing Enzyme)
- Spn42Dd (Serpin 42Dd)
- Srpk79D (Serine-arginine protein kinase at 79D)
- Strn-Mlck (Stretchin-Mlck)
- sws (swiss cheese)
- Tango1 (Transport and Golgi organization 1)
- Thor (thor)
- toc (toucan)
- Tps1 (Trehalose-6-phosphate synthase 1)
- tsl (torso-like)
- up (upheld)
- wat (waterproof)
- Wdr62 (WD repeat domain 62)
- whd (withered)
- wupA (wings up A)
- Zasp52 (Z band alternatively spliced PDZ-motif protein 52)
- Zasp66 (Z band alternatively spliced PDZ-motif protein 66)
